Disease: bradyopsia
Species: Homo sapiens
Database: GenCC gene-disease validity submissions
Identifier: MONDO:0012033

Genes (2):
- RGS9 (regulator of G protein signaling 9): moderate (autosomal recessive, Ambry Genetics); moderate (autosomal recessive, ClinGen) PMID:10564809 PMID:10676965; strong (autosomal recessive, Labcorp Genetics (formerly Invitae)) PMID:1470208 PMID:1790747; supportive (autosomal recessive, Orphanet) PMID:14702087
- RGS9BP (regulator of G protein signaling 9 binding protein): strong (autosomal recessive, Labcorp Genetics (formerly Invitae)) PMID:14702087 PMID:17698770; supportive (autosomal recessive, Orphanet) PMID:14702087
